RERFLCAD2
Homo sapiens, Harmonizome dataset CCLE Cell Line Gene Expression Profiles

cell line derived from lung (Cancer Cell Line Encyclopedia)

Set type: cell line
Association: gene-cell line associations by differential expression of gene across cell lines
Measurement: gene expression by microarray

High expression (223):
CRCT1, CDC42BPG, CYP27B1, CWC15, PRR23E, ATXN8OS, SIGLEC6, IFNL2, IL36A, CST6, ANKRD49, ODAPH, RXYLT1, TSFM, METTL1, PRCD, EEF1AKMT3, TSPAN31, CCNQ, AMOTL1, LOC100507443, DDX60L, MARCHF9, JRKL, CASP4,
LOC100652999, BTF3P11, SLC13A5, PANX1, ENDOD1, LOC100506526, C1GALT1, LINC02901, SYT16, PFKFB1, TAF1D, SLC10A1, CCDC90B, NAT1, NID2, LOC148696, KISS1, ALG8, CTDSP2, DDIAS, CYP7B1, SPACA7, OS9, A2ML1, IRAG1-AS1,
IL1R2, STYK1, NAA10, COXFA4L3, DNASE1L1, OR2L2, OR6W1P, CDK4, CEP295, CLDN6, RHOD, CRYGN, GABRR3, KRTAP4-5, RPL10L, DACT2, LOC100506047, CGA, SSR4, EMD, PP12719, PCDH1, GPR32, SUN1, PRCP,
TAFAZZIN, SLC9C2, KLK5, IFNL1, LINC00208, N4BP1, HCRTR1, TGM2, VN1R5, KCNV2, PIGP, PKD1L2, LYPD4, MC2R, KRABD1, EZR, LOC100506403, LINC00310, EDARADD, MC5R, MED19, LOC100287896, SCYL1, UBL4A, ADAD1,
DAW1, LINC00612, MRE11, SLC22A12, SCGB3A2, GLYAT, OR7A10, BRCC3, GMNC, CIDEA, SLC1A6, SCD5, LINC00293, NOG, MX1, BCAP31, NPHS1, BCAR4, AASDHPPT, TAAR1, TMSB4Y, SMCO3, PSG1, TAS2R7, FAM50A,
CHAT, CAST, POLD3, OR10H3, IDH3G, INTS4, KBTBD3, KLHDC7B, GJB4, CST5, PRPS1L1, TMEM126A, CD99P1, WDR93, LINC00330, TLR6, ZNF185, KIR3DL1, CLDN19, ATP6AP1, SLC10A3, CT62, DHRS12, OR1A1, RPL10,
LOC1720, KIAA1328, TPD52L3, PPBP, COX6A2, PLEKHN1, ITGB6, TTC41P, TMIE, LPO, PRRG2, STK3, SLC6A2, ITGA2, ZNF175, CPAMD8, DPAGT1, FRRS1L, RARRES1, CD177, KRT32, IFIT2, LOC400620, CACNG6, RETNLB,
PSG2, BIRC3, CCNC, UVRAG-DT, HTRA4, NMB, PRSS22, OVOL3, SPMIP10, TNFAIP3, ALPP, CYP24A1, TNIP1, DNAI2, RSF1, IFIH1, HHLA1, POLA2, TSGA13, SPRR3, PRR9, IFNB1, ADGB, CLTB, SP100,
GGACT, PSG9, CLK4, FAM111B, YAP1, MPZL2, ZNRD2, PLAAT4, IL4, TRPC7, GJB3, CYP11A1, VWA3A, FAM3A, CTNNA3, CBR3-AS1, WNT10A, SPINT3, IRF7, P2RY2, C3, GINM1, LOC100506374

Low expression (148):
- EFCAB12 (EF-hand calcium binding domain 12)
- SHMT2 (serine hydroxymethyltransferase 2)
- EXOSC6 (exosome component 6)
- MON2 (MON2 regulator of endosome-to-Golgi trafficking)
- DCTN2 (dynactin subunit 2)
- TECPR1 (tectonin beta-propeller repeat containing 1)
- ZNF490 (zinc finger protein 490)
- FMC1 (formation of mitochondrial complex V assembly factor 1)
- TRRAP (transformation/transcription domain associated protein)
- AZGP1P1 (AZGP1 pseudogene 1)
- PRDM8 (PR/SET domain 8)
- RORB (RAR related orphan receptor B)
- PIAS4 (protein inhibitor of activated STAT 4)
- PCNP (PEST proteolytic signal containing nuclear protein)
- BRICD5 (BRICHOS domain containing 5)
- STMP1 (short transmembrane mitochondrial protein 1)
- MKLN1 (muskelin 1)
- ST7-AS2 (ST7 antisense RNA 2)
- MBD6 (methyl-CpG binding domain protein 6)
- HDAC8 (histone deacetylase 8)
- RNF41 (ring finger protein 41)
- RNF10 (ring finger protein 10)
- MARS1 (methionyl-tRNA synthetase 1)
- USP15 (ubiquitin specific peptidase 15)
- NCOA5 (nuclear receptor coactivator 5)
- TAF8 (TATA-box binding protein associated factor 8)
- LOC100507600
- USP9X (ubiquitin specific peptidase 9 X-linked)
- YWHAG (tyrosine 3-monooxygenase/tryptophan 5-monooxygenase activation protein gamma)
- SETD1B (SET domain containing 1B, histone lysine methyltransferase)
- PIGQ (phosphatidylinositol glycan anchor biosynthesis class Q)
- TMEM131L (transmembrane 131 like)
- HSDL1 (hydroxysteroid dehydrogenase like 1)
- SEM1 (SEM1 26S proteasome subunit)
- TPGS1 (tubulin polyglutamylase complex subunit 1)
- DMGDH (dimethylglycine dehydrogenase)
- RBMY3AP (RNA binding motif protein Y-linked family 3 member A, pseudogene)
- RNF187 (ring finger protein 187)
- PRDM10 (PR/SET domain 10)
- ZNF653 (zinc finger protein 653)
- ABL1 (ABL proto-oncogene 1, non-receptor tyrosine kinase)
- LUC7L2 (LUC7 like 2, pre-mRNA splicing factor)
- ABCC5 (ATP binding cassette subfamily C member 5)
- MCRS1 (microspherule protein 1)
- NDUFA1 (NADH:ubiquinone oxidoreductase subunit A1)
- HECW1-IT1 (HECW1 intronic transcript 1)
- PNPLA6 (patatin like domain 6, lysophospholipase)
- ATP5F1B (ATP synthase F1 subunit beta)
- ERP29 (endoplasmic reticulum protein 29)
- RGS3 (regulator of G protein signaling 3)
- ARL9 (ARF like GTPase 9)
- CPSF4 (cleavage and polyadenylation specific factor 4)
- NAIF1 (nuclear apoptosis inducing factor 1)
- NKX2-2 (NK2 homeobox 2)
- BAX (BCL2 associated X, apoptosis regulator)
- ACLY (ATP citrate lyase)
- KRT85 (keratin 85)
- KCTD10 (potassium channel tetramerization domain containing 10)
- DCANP1 (dendritic cell associated nuclear protein 1)
- SPG21 (SPG21 abhydrolase domain containing, maspardin)
- KMT2C (lysine methyltransferase 2C)
- NAB2 (NGFI-A binding protein 2)
- PCBP1 (poly(rC) binding protein 1)
- NFRKB (nuclear factor related to kappaB binding protein)
- ZNF282 (zinc finger protein 282)
- FAM24B (family with sequence similarity 24 member B)
- CCDC136 (coiled-coil domain containing 136)
- AGT (angiotensinogen)
- USP22 (ubiquitin specific peptidase 22)
- NKAPD1 (NKAP domain containing 1)
- AARS1 (alanyl-tRNA synthetase 1)
- NUDT4 (nudix hydrolase 4)
- H4C5 (H4 clustered histone 5)
- PPP6C (protein phosphatase 6 catalytic subunit)
- SHISA6 (shisa family member 6)
- MYRF (myelin regulatory factor)
- LSM7 (LSM7 homolog, U6 small nuclear RNA and mRNA degradation associated)
- CSNK1G2 (casein kinase 1 gamma 2)
- ACAD8 (acyl-CoA dehydrogenase family member 8)
- NPBWR2 (neuropeptides B and W receptor 2)
- TMEM204 (transmembrane protein 204)
- TAF1 (TATA-box binding protein associated factor 1)
- ODF2 (outer dense fiber of sperm tails 2)
- DNAJC14 (DnaJ heat shock protein family (Hsp40) member C14)
- IRAK4 (interleukin 1 receptor associated kinase 4)
- THOC2 (THO complex subunit 2)
- R3HDM2 (R3H domain containing 2)
- CYP4F8 (cytochrome P450 family 4 subfamily F member 8)
- NCBP2 (nuclear cap binding protein subunit 2)
- CUL4B (cullin 4B)
- WDR24 (WD repeat domain 24)
- PAK2 (p21 (RAC1) activated kinase 2)
- MAP3K12 (mitogen-activated protein kinase kinase kinase 12)
- MRPS14 (mitochondrial ribosomal protein S14)
- PREPL (prolyl endopeptidase like)
- RPRD2 (regulation of nuclear pre-mRNA domain containing 2)
- RLIM (ring finger protein, LIM domain interacting)
- DIRAS1 (DIRAS family GTPase 1)
- SRSF9 (serine and arginine rich splicing factor 9)
- CUX1 (cut like homeobox 1)
- ALKBH5 (alkB homolog 5, RNA demethylase)
- MIR497HG (mir-497-195 cluster host gene)
- GPR156 (G protein-coupled receptor 156)
- WDR87 (WD repeat domain 87)
- NAA38 (N-alpha-acetyltransferase 38, NatC auxiliary subunit)
- ANAPC5 (anaphase promoting complex subunit 5)
- MYH3 (myosin heavy chain 3)
- PDCL (phosducin like)
- POLR3A (RNA polymerase III subunit A)
- SLC25A5 (solute carrier family 25 member 5)
- CLEC3B (C-type lectin domain family 3 member B)
- CNNM2 (cyclin and CBS domain divalent metal cation transport mediator 2)
- NEMP1 (nuclear envelope integral membrane protein 1)
- CATSPER2 (cation channel sperm associated 2)
- TIGD6 (tigger transposable element derived 6)
- ZC3H18 (zinc finger CCCH-type containing 18)
- MRGPRX2 (MAS related GPR family member X2)
- PNMA8A (PNMA family member 8A)
- EXOG (exo/endonuclease G)
- LOC100130856
- CLTC (clathrin heavy chain)
- CHIC1 (cysteine rich hydrophobic domain 1)
- RBM48 (RNA binding motif protein 48)
- VIRMA (vir like m6A methyltransferase associated)
- OR10H2 (olfactory receptor family 10 subfamily H member 2)
- FBXW2 (F-box and WD repeat domain containing 2)
- TNRC6C (trinucleotide repeat containing adaptor 6C)
- COL23A1 (collagen type XXIII alpha 1 chain)
- ZNF510 (zinc finger protein 510)
- RNF7 (ring finger protein 7)
- ROM1 (retinal outer segment membrane protein 1)
- PARPBP (PARP1 binding protein)
- LOC100507616
- ZDHHC15 (zDHHC palmitoyltransferase 15)
- ADAM1A (ADAM metallopeptidase domain 1A (pseudogene))
- BCOR (BCL6 corepressor)
- USP21 (ubiquitin specific peptidase 21)
- SLC25A51 (solute carrier family 25 member 51)
- MPHOSPH9 (M-phase phosphoprotein 9)
- GSX1 (GS homeobox 1)
- DCAF7 (DDB1 and CUL4 associated factor 7)
- CLINT1 (clathrin interactor 1)
- TIPE1 (TNF alpha induced protein 8 like 1)
- COX7B (cytochrome c oxidase subunit 7B)
- KDM7A (lysine demethylase 7A)
- SBNO1 (strawberry notch homolog 1)
- SPRYD4 (SPRY domain containing 4)
- DLD (dihydrolipoamide dehydrogenase)
